Phenotype: anterior larval midgut
Species: Drosophila melanogaster
Database: FlyBase phenotype annotations (phenotypic class, or the anatomical structure affected)

Genes whose perturbation gives this phenotype (1):
- bonsai (bonsai): bonsai<k08322> PMID:14651932
